FHIT (Homo sapiens): relations recorded in MSigDB transcription factor motif sets

FHIT has its expression controlled by CEBPB; KLF12; NFE2; SP1; ZEB1.